# 4-hydroxybenzoate polyprenyltransferase activity

Organism: Drosophila melanogaster
Source: Gene Ontology annotations
Aspect: molecular function
Evidence codes: IBA biological aspect of ancestor; IEA electronic annotation; ISS sequence or structural similarity; TAS traceable author statement

Catalysis of the reaction: 4-hydroxybenzoate + an all-trans-polyprenyl diphosphate = a 4-hydroxy-3-all-trans-polyprenylbenzoate + diphosphate.

Genes annotated directly (1):
- Coq2 (Coenzyme Q biosynthesis protein 2): enables, TAS PMID:39864756; IEA; ISS; IBA

Identifier: GO:0008412
Synonyms: 4-HB polyprenyltransferase activity; para-hydroxybenzoate transferase activity; para-hydroxybenzoate-polyprenyl diphosphate transferase activity; para-hydroxybenzoate:polyprenyltransferase activity; PHB polyprenyl diphosphate transferase activity
Parent terms: is a prenyltransferase activity
